Organism: Homo sapiens
Source: GeneSigDB
Tissue: Bladder
Study organism: Human
Platform: affy_U133Plus2
Source paper: PMID 17952126, Table11

Genes (47):
- ATF3 (activating transcription factor 3)
- ATF4 (activating transcription factor 4)
- ATG12 (autophagy related 12)
- ATP2A2 (ATPase sarcoplasmic/endoplasmic reticulum Ca2+ transporting 2)
- BCL2 (BCL2 apoptosis regulator)
- BCL2A1 (BCL2 related protein A1)
- BIRC5 (baculoviral IAP repeat containing 5)
- CCL2 (C-C motif chemokine ligand 2)
- CCND1 (cyclin D1)
- DDIT3 (DNA damage inducible transcript 3)
- DNAJB9 (DnaJ heat shock protein family (Hsp40) member B9)
- EDN1 (endothelin 1)
- EFCAB13 (EF-hand calcium binding domain 13)
- EIF2AK3 (eukaryotic translation initiation factor 2 alpha kinase 3)
- ENC1 (ectodermal-neural cortex 1)
- FOS (Fos proto-oncogene, AP-1 transcription factor subunit)
- GDF15 (growth differentiation factor 15)
- GEM (GTP binding protein overexpressed in skeletal muscle)
- HERPUD1 (homocysteine inducible ER protein with ubiquitin like domain 1)
- HOXA1 (homeobox A1)
- HSP90AB1 (heat shock protein 90 alpha family class B member 1)
- HSPA6 (heat shock protein family A (Hsp70) member 6)
- HSPD1 (heat shock protein family D (Hsp60) member 1)
- HSPH1 (heat shock protein family H (Hsp110) member 1)
- ICAM1 (intercellular adhesion molecule 1)
- ICAM3 (intercellular adhesion molecule 3)
- ID3 (inhibitor of DNA binding 3)
- ITGA2 (integrin subunit alpha 2)
- JUND (JunD proto-oncogene, AP-1 transcription factor subunit)
- KITLG (KIT ligand)
- MAP1LC3B (microtubule associated protein 1 light chain 3 beta)
- MMP1 (matrix metallopeptidase 1)
- MMP10 (matrix metallopeptidase 10)
- NFKBIA (NFKB inhibitor alpha)
- PCDH7 (protocadherin 7)
- PPP1R15A (protein phosphatase 1 regulatory subunit 15A)
- RGS4 (regulator of G protein signaling 4)
- SERP1 (stress associated endoplasmic reticulum protein 1)
- SERPINH1 (serpin family H member 1)
- SKP2 (S-phase kinase associated protein 2)
- STK17B (serine/threonine kinase 17b)
- TGFB2 (transforming growth factor beta 2)
- THBS1 (thrombospondin 1)
- TRIB3 (tribbles pseudokinase 3)
- WIPI1 (WD repeat domain, phosphoinositide interacting 1)
- XBP1 (X-box binding protein 1)
- XIAP (X-linked inhibitor of apoptosis)

Signature: Bladder_Buytaert08_47genes
Table 1. Selection of hypericin-PDT-induced differentially expressed genes
